GO term: shikimate 3-dehydrogenase (NADP+) activity
Species: Candidozyma auris
Database: Gene Ontology annotations
Description: Catalysis of the reaction: shikimate + NADP+ = 3-dehydroshikimate + NADPH + H+.
Identifier: GO:0004764
Parent terms: is a oxidoreductase activity, acting on the CH-OH group of donors, NAD or NADP as acceptor
Aspect: molecular function
Evidence codes: IEA electronic annotation

Genes annotated directly (3):
- B9J08_001934: enables, IEA
- CJI97_002234: enables, IEA
- CJI97_002595: enables, IEA
